Organism: Rattus norvegicus
Source: Alliance of Genome Resources disease annotations
Evidence codes: IEA electronic annotation

Associated genes (3):
- Lamb3 (laminin subunit beta 3): implicated via orthology, IEA based on Lamb3 (Mmu)
- Itga6 (integrin subunit alpha 6): implicated via orthology, IEA based on Itga6 (Mmu)
- Lamc2 (laminin subunit gamma 2): implicated via orthology, IEA based on Lamc2 (Mmu)

Disease: junctional epidermolysis bullosa Herlitz type
A junctional epidermolysis bullosa characterized by autosomal recessive inheritance of severe blisters and extensive erosions, localized to the skin and mucous membranes, resulting in a failure to thrive and that has material basis in mutations in any 1 of the 3 genes encoding the subunits of laminin-5: LAMA3, LAMB3, and LAMC2. The Herlitz type is more severe than the related non-Herlitz type of junctional epidermolysis bullosa.
Identifier: DOID:0060737
Synonyms: epidermolysis bullosa junctionalis, Herlitz type; Epidermolysis Bullosa Letali; epidermolysis bullosa letalis; Herlitz-Pearson-type epidermolysis bullosa; JEB-H; JEB-Herlitz type
Parent terms: is a autosomal recessive disease; is a junctional epidermolysis bullosa
